Organism: Rattus norvegicus
Source: Rat Genome Database disease ontology annotations
Evidence codes: ISO sequence orthology

Genes annotated directly (13):
- Cav1 (caveolin 1): susceptibility, ISO PMID:22402147
- Ccl2 (C-C motif chemokine ligand 2): ISO PMID:12925209
- Ccr2 (C-C motif chemokine receptor 2): ISO PMID:12925209
- Fas (Fas cell surface death receptor): ISO PMID:17102953
- Faslg (Fas ligand): ISO PMID:17102953
- Il2 (interleukin 2): susceptibility, ISO PMID:17444587
- Jak2 (Janus kinase 2): ISO PMID:20808962
- Kdr (kinase insert domain receptor): ISO PMID:19886888
- Pgf (placental growth factor): ISO PMID:22461185
- Serpine1 (serpin family E member 1): ISO PMID:15730388
- Stat4 (signal transducer and activator of transcription 4): susceptibility, ISO PMID:19286670; ISO PMID:23755762
- Tap2 (transporter 2, ATP binding cassette subfamily B member): susceptibility, ISO PMID:16112028
- Top2a (DNA topoisomerase II alpha): ISO PMID:16180014

Shown not to apply (2):
- Cav1 : no association, ISO PMID:22402147
- Stat4 : no association, ISO PMID:23755762

Further genes annotated to more specific terms (2):
- Cenpc (centromere protein C)
- Fbn1 (fibrillin 1)

Disease: limited scleroderma
The least progressive form of SYSTEMIC SCLERODERMA with skin thickening restricted to the face, neck and areas distal to the elbows and/or knees, sparing the trunk. The CREST SYNDROME is a form of limited scleroderma.
Identifier: DOID:1577
Synonyms: limited cutaneous systemic sclerosis; limited systemic scleroderma; limited systemic sclerodermas; limited systemic sclerosis
Parent terms: is a systemic scleroderma
Child terms with annotated genes: CREST syndrome (2)
